# PMC6627235-EMBJ-38-e101082-s004.xlsx-Proteins DOWN STIL-KO-Protein Symbol

Organism: Homo sapiens
Source: Enrichr library Rummagene signatures
Set type: gene sets mined from supplementary tables of open-access papers
Resource: https://rummagene.com/

Labelled down (49):
SUN2, MIMS1, SAYSD1, SAXO6, GPM6B, ANXA2, EPB41L1, SGPL1, TPK1, RNASET2, HIGD1A, NPC1, FARS2, EXOG, DAGLB, ERP44, BCL11A, SLC30A5, NEK6, PCBD2, XBP1, LARS2, ALPL, ITPR3, CEP63,
MTPAP, ARSB, MYO1G, ECHS1, PSTPIP1, SIRPA, HIBADH, KDM4C, LAMP1, SLC2A1, MAGT1, VMO1, ODF2, CEP57, OXNAD1, TST, RAC2, HVCN1, FASTKD4, NEDD9, ABCB8, CD3D, RPL22L1, ANXA2P2

Study: PMC6627235
